phospholipase activator activity
Bos taurus, Gene Ontology annotations

Binds to and increases the activity of a phospholipase, an enzyme that catalyzes of the hydrolysis of a glycerophospholipid.

Identifier: GO:0016004
Parent terms: is a lipase activator activity
Child terms with annotated genes: phospholipase A2 activator activity (1); phospholipase C activator activity (2); phospholipase D activator activity (1)
Aspect: molecular function
Evidence codes: IBA biological aspect of ancestor; IEA electronic annotation; ISS sequence or structural similarity

Genes annotated directly (2):
- APOC2 (apolipoprotein C2): enables, IBA
- CCL3 (chemokine (C-C motif) ligand 3): enables, ISS

Genes annotated directly: enables, IEA (6):
CCL5, CCL8, FYN, LCK, PDPK1, SRC

Further genes annotated to more specific terms (4):
ARL1, HRAS, PDGFRB, PLAA
